Phenotype: Ovarian neoplasm
Species: Homo sapiens
Database: Human Phenotype Ontology gene annotations
Description: A tumor (abnormal growth of tissue) of the ovary.
Identifier: HP:0100615
Synonyms: Neoplasm of the ovaries; Neoplasm of the ovary; Ovarian tumor; Ovarian tumour
Parent terms: is a Abnormality of the ovary; is a Gonadal neoplasm
Child terms with annotated genes: Ovarian gonadoblastoma (11); Ovarian papillary adenocarcinoma (7); Ovarian fibroma (3); Ovarian teratoma (4); Ovarian carcinoma (14); Ovarian sex cord-stromal tumor (2); Dysgerminoma (11)

Genes with this phenotype in their diseases (49):
- MDM2 (MDM2 proto-oncogene): Li-Fraumeni syndrome (ORPHA:524, very rare)
- ATM (ATM serine/threonine kinase): Hereditary breast and/or ovarian cancer syndrome (ORPHA:145, very frequent); Familial colorectal cancer Type X (ORPHA:440437)
- STAG3 (STAG3 cohesin complex component): premature ovarian failure 8 (OMIM:615723, 1/5)
- FLI1 (Fli-1 proto-oncogene, ETS transcription factor): Peripheral primitive neuroectodermal tumor (ORPHA:370348, occasional)
- TP53 (tumor protein p53): Li-Fraumeni syndrome (ORPHA:524, very rare); Hereditary breast and/or ovarian cancer syndrome (ORPHA:145, very frequent)
- AKT1 (AKT serine/threonine kinase 1): Proteus syndrome (ORPHA:744, occasional)
- RAD51C (RAD51 paralog C): Hereditary breast and/or ovarian cancer syndrome (ORPHA:145, very frequent)
- RNF43 (ring finger protein 43): Serrated polyposis syndrome (ORPHA:157798, very rare)
- WNT10A (Wnt family member 10A): Schöpf-Schulz-Passarge syndrome (ORPHA:50944, occasional)
- RAD50 (RAD50 double strand break repair protein): Hereditary breast and/or ovarian cancer syndrome (ORPHA:145, very frequent)
- EPCAM (epithelial cell adhesion molecule): Lynch syndrome (ORPHA:144, occasional)
- BRCA2 (BRCA2 DNA repair associated): Hereditary breast and/or ovarian cancer syndrome (ORPHA:145, very frequent); Familial colorectal cancer Type X (ORPHA:440437); breast-ovarian cancer, familial, susceptibility to, 2 (OMIM:612555)
- BRIP1 (BRCA1 interacting DNA helicase 1): Hereditary breast and/or ovarian cancer syndrome (ORPHA:145, very frequent)
- TGFBR2 (transforming growth factor beta receptor 2): Lynch syndrome (ORPHA:144, occasional)
- RPS20 (ribosomal protein S20): Familial colorectal cancer Type X (ORPHA:440437)
- POLD1 (DNA polymerase delta 1, catalytic subunit): Familial colorectal cancer Type X (ORPHA:440437)
- NPAT (nuclear protein, coactivator of histone transcription): Familial colorectal cancer Type X (ORPHA:440437)
- LMNA (lamin A/C): Atypical Werner syndrome (ORPHA:79474, frequent)
- WRN (WRN RecQ like helicase): Werner syndrome (ORPHA:902, occasional)
- MRE11 (MRE11 double strand break repair nuclease): Hereditary breast and/or ovarian cancer syndrome (ORPHA:145, very frequent)
- PMS1 (PMS1 homolog 1, mismatch repair system component): Lynch syndrome (ORPHA:144, occasional)
- PTEN (phosphatase and tensin homolog): Hereditary breast and/or ovarian cancer syndrome (ORPHA:145, very frequent); Lhermitte-Duclos disease (ORPHA:65285, frequent); Segmental outgrowth-lipomatosis-arteriovenous malformation-epidermal nevus syndrome (ORPHA:137608, occasional)
- ZFTA (zinc finger translocation associated): Ependymoma (ORPHA:251636, very rare)
- BMPR1A (bone morphogenetic protein receptor type 1A): Familial colorectal cancer Type X (ORPHA:440437)
- FOXE1 (forkhead box E1): Thyroid Cancer, Nonmedullary, 4 (OMIM:616534, 1/4)
- KRAS (KRas proto-oncogene, GTPase): Lynch syndrome (ORPHA:144, occasional)
- RAD51D (RAD51 paralog D): Hereditary breast and/or ovarian cancer syndrome (ORPHA:145, very frequent)
- MSH2 (mutS homolog 2): Muir-Torre syndrome (OMIM:158320, 1/1); Lynch syndrome (ORPHA:144, occasional)
- IDH1 (isocitrate dehydrogenase (NADP(+)) 1): Maffucci syndrome (ORPHA:163634, occasional)
- POLE (DNA polymerase epsilon, catalytic subunit): Familial colorectal cancer Type X (ORPHA:440437)
- IDH2 (isocitrate dehydrogenase (NADP(+)) 2): Maffucci syndrome (ORPHA:163634, occasional)
- MSH6 (mutS homolog 6): Lynch syndrome (ORPHA:144, occasional); Lynch syndrome 5 (OMIM:614350)
- RAD51 (RAD51 recombinase): Hereditary breast and/or ovarian cancer syndrome (ORPHA:145, very frequent)
- BARD1 (BRCA1 associated RING domain 1): Hereditary breast and/or ovarian cancer syndrome (ORPHA:145, very frequent)
- WT1 (WT1 transcription factor): Desmoplastic small round cell tumor (ORPHA:83469, occasional)
- NBN (nibrin): Hereditary breast and/or ovarian cancer syndrome (ORPHA:145, very frequent)
- CHEK2 (checkpoint kinase 2): Li-Fraumeni syndrome (ORPHA:524, very rare); Hereditary breast and/or ovarian cancer syndrome (ORPHA:145, very frequent); Familial colorectal cancer Type X (ORPHA:440437)
- DICER1 (dicer 1, ribonuclease III): Familial multinodular goiter (ORPHA:276399, frequent)
- PALB2 (partner and localizer of BRCA2): Hereditary breast and/or ovarian cancer syndrome (ORPHA:145, very frequent)
- MUTYH (mutY DNA glycosylase): Familial colorectal cancer Type X (ORPHA:440437)
- PIK3CA (phosphatidylinositol-4,5-bisphosphate 3-kinase catalytic subunit alpha): Lynch syndrome (ORPHA:144, occasional)
- CDKN2A (cyclin dependent kinase inhibitor 2A): Li-Fraumeni syndrome (ORPHA:524, very rare)
- SEMA4A (semaphorin 4A): Familial colorectal cancer Type X (ORPHA:440437)
- SPRED1 (sprouty related EVH1 domain containing 1): Legius syndrome (ORPHA:137605, very rare)
- MLH1 (mutL homolog 1): Muir-Torre syndrome (OMIM:158320, 1/1); Lynch syndrome (ORPHA:144, occasional)
- PMS2 (PMS1 homolog 2, mismatch repair system component): Lynch syndrome (ORPHA:144, occasional); Lynch syndrome 4 (OMIM:614337)
- KEAP1 (kelch like ECH associated protein 1): Familial multinodular goiter (ORPHA:276399, frequent)
- EWSR1 (EWS RNA binding protein 1): Desmoplastic small round cell tumor (ORPHA:83469, occasional)
- BRCA1 (BRCA1 DNA repair associated): breast-ovarian cancer, familial, susceptibility to, 1 (OMIM:604370); Hereditary breast and/or ovarian cancer syndrome (ORPHA:145, very frequent); Fanconi anemia, complementation group S (OMIM:617883)

Further genes annotated to more specific terms (28):
- CDH1 (cadherin 1)
- CTNNB1 (catenin beta 1)
- DHH (desert hedgehog signaling molecule)
- DHX37 (DEAH-box helicase 37)
- ERBB2 (erb-b2 receptor tyrosine kinase 2)
- FGFR2 (fibroblast growth factor receptor 2)
- GATA4 (GATA binding protein 4)
- MAP3K1 (mitogen-activated protein kinase kinase kinase 1)
- MBD4 (methyl-CpG binding domain 4, DNA glycosylase)
- MSH3 (mutS homolog 3)
- NR0B1 (nuclear receptor subfamily 0 group B member 1)
- NR5A1 (nuclear receptor subfamily 5 group A member 1)
- OPCML (opioid binding protein/cell adhesion molecule like)
- PALLD (palladin, cytoskeletal associated protein)
- PDE11A (phosphodiesterase 11A)
- PRKAR1A (protein kinase cAMP-dependent type I regulatory subunit alpha)
- PRKN (parkin RBR E3 ubiquitin protein ligase)
- PSMD12 (proteasome 26S subunit, non-ATPase 12)
- PTCH1 (patched 1)
- PTCH2 (patched 2)
- RABL3 (RAB, member of RAS oncogene family like 3)
- SMAD4 (SMAD family member 4)
- SOX9 (SRY-box transcription factor 9)
- SRY (sex determining region Y)
- SUFU (SUFU negative regulator of hedgehog signaling)
- VAMP7 (vesicle associated membrane protein 7)
- WWOX (WW domain containing oxidoreductase)
- ZFPM2 (zinc finger protein, FOG family member 2)
